Organism: Homo sapiens
Source: Harmonizome dataset GeneRIF Biological Term Annotations
Set type: biological term
Association: gene-biological term associations from literature-supported statements describing functions of genes
Measurement: association by literature curation

Genes (2291):
PCBP1, CYP27A1, CD2, NEFH, BCL2L11, SLC25A13, ABL2, DCX, PTPN1, KDM5C, PROCR, EMP1, PARS2, PTEN, ABHD6, GZMB, VPS13B, TET1, NOP53, ATP7A, ERBB4, LTK, PLA2G2D, GGH, MRAS,
COL1A2, GJD2, GNRHR, CYP11B2, PLIN2, DNMT3L, GHRHR, STAT1, HOXD11, KCNA2, ITGAV, EWSR1, POMT2, ABCA7, CDKAL1, CHEK2, PTMA, DSG1, CTNNB1, JAZF1, IRF1, GABBR1, ASXL1, SNAP23, C2,
MEFV, BCL2L1, CCL28, RNF123, C4B, POMT1, COL1A1, PPA2, PRKDC, SLC8A1, TNFAIP8, MIR371A, NEFM, GP1BA, ITGA5, MDM4, AICDA, ANKK1, PRDM16, FAS, BMP4, B2M, G6PD, JAK1, AR,
PRAME, NBN, CCL5, FH, ATN1, CEBPB, ADAMTS13, PUS1, SMAD3, UNC79, CELSR3, LHX4, TEX19, APP, AZU1, CDK1, DAOA, ABHD12, GP9, GABRA6, TJP2, THYN1, IGFBP7, CD209, NF1,
RET, TIAL1, RNF20, VCP, SIRT1, MT-ND5, CREB1, MLH1, BRAF, MEF2C, CCL18, ITGA2B, HLA-DRB3, ORAI1, CNR1, DNMBP, HLA-C, NOD2, ERVW-1, MIR221, TMF1, HTR2A, CLCN1, JUN, NR3C2,
CHRNA5, GCK, BECN1, PLD1, MUC1, EPHA2, LRPPRC, HFE, ETV6, FSHR, DMTN, EXT1, TRPV1, DRD4, PTPRO, EDNRB, GLC1C, MVP, POLR2M, GNAO1, PSORS1C1, NUP107, ALOXE3, KCND3, GPR143,
KEAP1, POLB, MCAM, BUB1B, SLC1A1, NFKBIA, FCGR3A, BMPR2, PCDH8, IGFBP3, CDC25A, PDIA2, ITGB1, KCNE1, OXCT1, SCO2, LAMTOR5, IRS1, PDLIM4, ATM, ALMS1, NFE2L2, NR1I2, MAPT, HNF4A,
DDIT3, SLC4A11, MAPK8IP3, EPN1, ANOS1, TXNL4B, CTNNBIP1, STOX1, SMAD2, NIPAL4, CAMK1, CR2, PRG4, BRCA1, ERAP1, TAF7, ITPR2, PIN1, TSC2, TNFRSF11B, CHRNA6, CD28, ELF3, DDX42, EPS15,
SELL, RYK, SLC31A1, EPOR, LHX1, TNXA, PRPS1, MGMT, FKBP5, TBX6, KMO, BGLAP, LILRA3, MIR103A2, SSTR1, KMT2B, PDLIM2, PLP1, BTNL2, LYPD1, HVCN1, DRD3, RAB3B, NIPA1, PCSK5,
NOS1, PPM1D, MYH7, PBX1, SNAI2, DCN, FOXP2, PILRB, MARCKS, UBE3A, TNFRSF8, CLEC2D, CALM1, HOXD12, MELK, CYP2E1, DEFB103B, CSF2, TNPO3, AQP4, SLC6A3, FBXO32, FOXP3, ANXA5, KCNJ5,
SLC47A1, SOCS3, ENO1, COL4A5, DDB1, AGO1, PPT1, RAB7A, OXT, NPC1, TRPM7, SUPT4H1, RBM10, CDK2, PPBP, CIB1, TIPE2, FAM13A, GPR17, PKD1, PRKAB1, GRIA3, EGR1, CEACAM1, BAMBI,
APOBEC3F, GCM2, PNKD, CHEK1, ATG16L1, CCKBR, NR4A2, RBBP4, LGALS3, NHLRC1, APOA2, UBE2C, HSPA5, CST3, ACTB, PRSS3, DUSP19, TREH, MITF, TGFBR2, RFX5, MSH6, SEMG2, FLOT1, ASAH1,
EGFL7, CDH3, ANKRD2, IKBKB, COL2A1, SLC1A2, KLF6, PRNP, ARHGDIA, CDA, C4A, PGF, FGF3, KPNA1, NR1H3, TRAF2, MIR483, RARB, NEIL1, TAL1, RAB6C, MMACHC, AMELX, ENAM, ITCH,
HOXD13, TRPM2, HPSE, PSORS1C2, KLF17, GJA5, CD44, IL18, CHIA, RPS6KB1, SMOX, CTAG2, TTR, DAB2IP, FAAH, KCNV2, GABARAP, AGXT, PRPH, RUNX2, SP1, CORO2A, SULF1, HSPD1, MC4R,
IAPP, NAT2, LEF1, ADRB2, AFP, ESR2, IMPDH1, IREB2, ABCC11, ATP6V0A4, BSG, CHAF1B, TNXB, TFE3, ARG1, ITGA2, CCND2, LYVE1, POU4F2, PRLR, ADORA2B, DCXR, HAPLN1, MUM1, GEN1,
MAN2C1, CASP7, KCNQ1, HOPX, IDO1, CHRNA3, PRKG1, NRAS, LCE3D, RHOD, NES, GABRB3, ALDH1A1, USP12, IL12B, TAX1BP3, F11, SERPINA5, HTRA1, VLDLR, MIR586, ELAVL1, SLC6A19, APOB, HRH1,
AXIN1, LEP, CLU, ETS2, MAP3K7, ALDH2, SALL1, TMOD1, DMPK, PINX1, FBXO30, HSPA8, DSG2, ADIPOR2, LRP5, ANTXR1, AGTR1, SPART, ABCB4, DTNBP1, SERPINA12, ERG, LOXL3, CD1D, BCR,
TRAF3, MAP2, MMP14, ITGB3, KCNB1, TRPV6, GAD1, KLF10, ATP1A2, FCGR3B, RNASEL, FGFR3, HNRNPK, CSNK2A1, ANLN, MAPK15, BRMS1, PSAP, MBP, LIMS1, CCN1, CDH1, HELQ, DNAAF2, CYP46A1,
ST6GAL1, CACNA2D4, REEP3, RYR2, SRA1, LATS2, RELT, SDCBP, FRAS1, PTPN22, GYPA, MIR140, NYX, MIB1, MOCS1, ERN1, LIF, CFH, ACSL1, OLFM4, HAS2, H3C15, TOP2A, IL12A, HDGFL1,
CD19, TLR4, UBE2K, AQP7, DHRS2, NPY, ACTA2, PDCD1LG2, PAX5, TPH1, ABCA2, EIF2AK3, PIK3R1, PDIA3, ARID1A, PINK1, PCLO, SPP1, WDR48, AHSG, KCNA3, VPS36, PDYN, MSH5, ISL1,
ARPC5, VEGFC, FNBP1L, RUNX1, SELE, SLC1A6, GABRA1, FYN, UCHL1, TRIM33, VDAC1, KCNE2, GREB1, GRIN2B, RARA, GJA3, TARDBP, UGT1A1, CD2AP, TPP1, CYP4V2, DCLRE1C, CPA2, NEFL, CDH2,
PRPF31, COMMD5, EIF2B4, RIC8B, NPPB, LRRFIP1, FZD4, TRIM26, DEFB1, TEK, NPHP1, OCA2, NEU1, SPINK5, F9, DAZ1, UTP3, MAP1LC3B, ACVRL1, C5AR1, XRCC4, NTRK1, IRAG1, CACNA1A, CCL2,
NDUFV2, TLR9, FUT2, EIF6, RTL1, RNASEH1, DNM2, PTRH2, CRLF1, ASS1, PML, ELN, SRF, ZEB1, AOC1, AQP10, SRCAP, PRMT8, EDA2R, CCN3, CXCR3, ACADM, MTA1, CD3G, CYP1A2,
CTSB, LTF, DNMT3B, SMPD1, TRIAP1, HRAS, BAGE, PROC, PABPN1, CAMP, CD4, PTBP1, KCNS3, CAMKK2, APH1A, EGFR, PTPN6, BID, MIR222, RNF5, MYO7A, OCRL, CCDC26, POLR3B, TNFSF11,
WNT9B, EPCAM, POLDIP3, MSX1, TRIT1, XPC, TNPO1, NR4A3, SORL1, MT2A, DRAM1, MT-ND1, ERCC1, HLA-F, MIR16-1, ODC1, SNAI1, FOXQ1, PON1, PCSK9, SH3GL1, FGD1, PIK3CA, UBE2B, PROM1,
RAB3C, CDK4, CSTB, CCL3L1, APOH, TRA, FASLG, PCCA, CD151, HRG, RXRA, ZSWIM6, EP300, FHIT, OSTM1, ABCA1, LSAMP, CCNE1, CALD1, NMRAL1, IL26, SHC3, CRYAB, IRF8, SLC28A1,
PLEC, CD55, LRP2, SCN2A, ZBTB16, ISG15, GSK3B, LHCGR, KRT8, PDK3, OSCAR, TBX20, TULP1, FEN1, CX3CR1, H2AX, CACNA1H, DEK, BIRC2, ALB, NEK2, AUTS2, NUTM1, ATXN7, GRIK2,
UHRF1, ALX4, CCNA2, DEFA1, MMP12, CAPN3, ALDH1L1, DLGAP1, HSF1, BARD1, GPR107, PTH, CHGA, HJURP, OPRD1, DAXX, PROKR2, TKT, PPP1R13B, PRKACG, PA2G4, FSTL1, ADGRE5, LRP1, GALP,
NTMT1, PYY, NOTCH1, TUFM, CA9, MGLL, ALG2, MX1, SCNN1A, MIR302A, ARVCF, ABCC5, MIR99A, ELOC, P2RX3, F2RL1, HSD17B12, SERPINE1, AQP3, SETX, OGA, ALOX12B, PRKD1, ABCA3, PDE6C,
GRIA4, PDGFRB, FKBP3, UGCG, PLIN4, POLD4, ACAT1, TMX2, SLC16A2, IRF3, KLK1, MC3R, AQP9, CFL1, GHR, SRD5A2, DDC, HLA-A, GSTO2, DTL, TIMP2, AQP5, LPL, SERPIND1, PROK1,
TPM3, TAF1, SPRED2, RAB5A, IL10, MAP2K5, GALR3, RBMY1A1, SLC37A4, NACC1, HCN1, COQ8A, PSD4, BTD, ERBB2, SLC22A4, HGF, WNT3A, ATP2C1, CBX4, P2RY13, CR1, TPK1, MIR1-1, SHC1,
ATF7, CUX1, SLC25A25, ARTN, GJB2, KDM1A, ABCC1, XPO1, TSLP, COL7A1, ACVR1, CHRNA7, DNAH11, DPYD, SOD3, FBN2, MC2R, ACVR1C, OPRM1, EBI3, P2RX7, CDX1, AKT3, TNFSF13, CRYAA,
PAX6, U2AF2, MCPH1, MDM2, NALCN, IL23A, NAPRT, NXF1, RIOK1, SIX1, HBB, PRKCD, TPM2, PYGM, SOX10, MMP2, MYH2, PPBPP1, POLI, NOX5, HMBS, TF, MMP24, CCNC, LACRT,
WNT1, MKNK2, CPLX1, THBS4, EPM2A, TIMP1, ATXN10, STAG3, EXT2, F12, ATF6, PCDH11Y, TOP1, MIR34A, F2RL3, CRYGC, LOXL2, MAPK9, RNASEH2B, LGALSL, H19, ADA, XPNPEP2, CRYGD, TRRAP,
NCK1, MMP1, CTTN, HOXA10, ZNF568, ROPN1, EFNA2, BRCA2, SELPLG, RYR1, CDH5, SUPT5H, IDS, IQGAP1, TSHR, IL15RA, CLPTM1L, MIR126, LDLR, SNCB, TOR1A, GJB1, PROP1, DAPK1, SPG11,
KRAS, SLC12A3, TLN1, ITM2A, CLDN11, OPN1MW, SELENBP1, TCF7L2, CLEC1B, SLC45A2, PLAA, CFHR5, LYZ, CDKN2A, PROK2, LTA, IDH2, IL4, KLRK1, FABP6, STUB1, HLA-G, CRX, GPHN, SLC22A12,
GPRC5A, CD40LG, IL13RA2, PAH, MMP9, G6PC2, GNRH1, KDM5B, FCGR2A, PTTG1IP, CEP63, YWHAZ, ANGPT1, LPA, NKX2-1, XPA, MBNL1, SHANK3, NPHS1, TRAF4, KIR2DL5A, VAMP2, MIR301A, ADAM10, TRIM22,
NRG1, MAPK11, IGF2, RAD51, NDEL1, PIAS1, RAD1, MIR146A, TESC, BNIP3, PPIL3, EIF2AK4, MIR1-2, PCLAF, GCLM, FGF1, AURKA, DGKE, MTHFR, MGARP, ADAM17, NUDT1, KITLG, VSNL1, CEBPE,
LEPQTL1, ALOX15, MAPK14, ACTG2, ITM2B, TXN, HBEGF, IVL, PYGO2, MT1A, CALR, MYC, LY6E, CHM, EMSY, CRYBA1, FAAP24, CCND1, BTK, USF2, MXRA5, GHSR, MSH2, DLEU1, FOXF1,
BRIP1, USH2A, TBK1, FRA2H, TCN2, SORCS1, LIN28A, MAD2L1, PNPLA2, P2RX6, SLCO1B3, YWHAQ, LCN2, SOS1, BAK1, ARNT, FOSL1, DYNC2H1, SCN1B, ZMYND10, RBPJ, MAX, SEC31A, CHMP2B, CCN2,
SIM1, DAOA-AS1, TERF1, CYP1B1, SPTBN2, SLC6A4, AMH, SLC30A4, CADM2, MT-TS1, AZF1, ARHGAP10, PSIP1, RLBP1, CETP, DMC1, RPGR, GUCA1B, MYLK4, TRPM6, HPN, PRTN3, MIRLET7A3, RNPC3, SFTPC,
HIRA, ATXN1, HBA2, SIAH1, CD38, SMN1, PKD2, KRT19, SPAST, MAGED1, CCL17, SAA1, GATA4, CLN6, RAG2, SLC18A2, SCN9A, NOL3, TBP, MUC22, PAX9, IL20RB, RAPGEF1, ZFP36, EIF4E,
KRT16, MED25, MUC4, CYTIP, GSTT1, TGFBI, BDKRB1, CHD7, FOXE3, CYLD, QKI, CD1B, HMOX1, SLX4, DBI, RNF43, HSPB1, TNFRSF13B, XK, ENAH, ATP6V1B1, IL3RA, ITGAL, FGFR1, CYP3A4,
ESR1, APOBEC3D, RXFP2, SEC23B, DLX2, APOA1, SUPT3H, SOCS6, CXCL13, HSD17B1, BRAP, TAT, SCN5A, STIM1, HTL, CAPN10, FLNC, GLI3, NQO1, NONO, TAPBP, E2F3, MTTP, AQP2, KCNS1,
DLG1, SLC28A3, SLITRK1, MAOA, VWF, ERCC3, GFM1, CEP290, HLA-DPB1, GRM3, MBD2, IL13, PVALB, PBRM1, EPAS1, EEA1, LYN, VKORC1, PANK2, ZNF133, CDC73, GJC2, IL9R, FOLR1, EDA,
KMT2D, TNC, DNMT1, IL21R, XRCC2, GNB1L, ATP7B, NEIL3, PLAUR, KREMEN1, SNCA, POU5F1, SEMA3C, MTR, LINC00575, RHOU, HRH4, ABL1, SMC3, BAP1, PSEN1, SLC26A3, FGF2, SKP2, IFNB1,
SP7, DPP10, AIMP1, STAT2, RAI1, PATZ1, PNPLA1, GJB6, FUT7, LCK, MAP2K1, ANGPT2, LMNA, ARFIP2, SRSF10, SERPINB7, MANBA, SOST, MIR130A, CD247, DHFR, AKAP13, SSB, AGL, ZMPSTE24,
MOK, SERPINA1, SCN4A, PNLIP, TSNAX, AGT, P2RY12, MIR223, LGALS1, BSCL2, AGTR2, NIPBL, DPP6, FPR2, IDH1, SPI1, PHB1P3, CYP21A1P, POU2F1, ETF1, HESX1, PAX4, APTX, RP2, KCNH1,
RIGI, SCRIB, KMT2A, IL1A, DLX1, ASPM, CAMK2A, SPRED1, PATL1, VIM, PEG10, FAM20A, CD274, KCNIP2, SERPINA7, TLR3, SGMS1, RARG, SMAD4, ALS2, ATL1, THAP11, MIR155, RP1, ENPP1,
SKI, LTB4R, PMP22, SDHA, IL1R1, AFF2, AKR1C2, PLAU, ALDH18A1, IL2RA, C3, CKS1B, WRN, EGF, ACTA1, CDC25C, NFATC1, GSTP1, RPL7, NOS1AP, GCLC, GPX1, ATP10A, ALDH3A2, VSX1,
VIP, SMO, CAT, RELN, GPR65, SH3BP2, BAX, DND1, SERPINB5, CYP19A1, A2M, CNP, ANKS3, DACH2, CUZD1, DPF3, PRSS1, DRD1, PROZ, FLT3, DYRK1B, PDXP, CHI3L1, ECT2, NCOA3,
GNB3, SLC17A5, ARL1, IL2, CLEC4C, SLC4A1, PTPRC, MGST1, SLC2A4, DIXDC1, COL18A1, F8, CDK5, PEAK1, IER3, IKBKG, CDKN1A, TERT, SMPD2, NFKB2, ESPN, MMP13, EBP, HLA-DRB1, PHOX2B,
LEMD3, RAB8A, HES1, GDNF, LTBR, RASSF1, ATR, TREM2, SAA2, CDH23, CXCR4, CTLA4, ENG, ARHGAP18, LYRM4, G0S2, ASIC2, MAPK3, FXYD3, BLM, ADRB1, KRIT1, PCDH15, ABCG2, HNRNPC,
LYPLA1, STAB1, SGMS2, FTO, PROX1, RIT1, NRXN1, FOXO1, UCHL5, ROR2, MAFB, EDN1, JAK2, CCL20, RHOV, MPO, SIX3, NRG3, TFAP2C, CEBPA, CSF3, CHMP3, CDKN1B, DCK, MST1,
CYP24A1, TGFB1, REEP2, TP53BP2, NPPA, CSTF2, NFIC, TNFRSF10A, SLC12A1, ASMT, CMA1, SMS, SDHB, DMBT1, CTBP1, GRK2, PQBP1, ADAM19, TNNI2, ACTN3, CENPE, GPX3, NELL1, IL6, UBE2H,
ANK3, HMGB1, RASSF5, GRB2, CPOX, EPHX2, HMGA1, TAS2R16, RNU1-4, MYBPC3, SLC52A1, CHRM2, DHRS4, PARD6B, C9orf72, RHCE, MIF, FNTB, ELANE, MIR369, OFD1, MC1R, APOE, TNFRSF11A, LGALS7,
STAT3, MIOX, ADORA1, ACP5, ADGRV1, GADD45A, PARP1, EPC1, HNF1A, FN1, SDHC, CTSG, CNTNAP4, ENO2, VEGFA, IL20RA, EYA4, NKX3-1, PDGFRA, SELP, PPFIA1, PSEN2, CRB1, FLNA, PRKACA,
TGFB2, ATF3, BAG1, PLAT, ATOH8, CCR7, FOXA2, HLA-DQB1, TWIST1, SLC22A5, IL21, C6orf89, GDF15, MUTYH, SCNN1D, CD14, TMEM70, RTEL1, FGF23, OLR1, IL20, KRT13, GRM5, KCNH2, NAMPT,
AKR1B1, TGFBR1, KAT2B, NMNAT2, PAK1, VCAM1, RRM2B, KCNC1, PDCD1, SNAPC2, AUH, ANXA3, TNPO2, NAIP, PDE6B, TCF4, HABP2, SCAI, OSM, KIT, SFTPA1, HDAC3, NSUN2, E2F1, CKS2,
CDKN2B-AS1, CYP17A1, ACE, MCL1, TXNIP, COMT, F2R, TPP2, FRMD7, CXCL8, F10, DSC2, GDF9, ALDH1A3, EPO, DNAAF4, SGCE, GH1, AMACR, TNFRSF1A, CDC6, SYK, ECE1, EPB41L3, F7,
HOXA1, SEPSECS, FBLN5, CLEC7A, ASIP, MPG, GCKR, DFFB, TRPM1, MUC5B, MYH14, FOXL2, GP1BB, LHFPL5, NEDD4L, MIR93, NFAT5, CHRNA2, YARS1, ARX, CCR2, CCT7, MMP7, ABCA4, CSNK2A2,
RB1, S100A4, SERPINB3, GPX7, TUSC1, PNPO, TBC1D25, ADIPOQ, CDKL5, F3, IL27, PSMB8, NCR3, KCNJ1, IL17A, TGIF2LX, PTGES3, ACADS, ANXA11, TRIM35, MAGEA1, IGBP1, ANGPTL4, ZSCAN10, GPSM2,
GABRG2, FEZ1, PEX19, CPT2, HMX3, HMGA2, TNNI3, SCN10A, BCAM, MTOR, EVC2, MTDH, MCCC2, APH1B, KRT18, OPN1LW, SAT1, F5, C8G, CAV1, NEDD9, MATN3, NEDD1, FLG, ST18,
H6PD, DSP, SEPTIN9, JSRP1, APOA5, GAN, TGIF2LY, GABRR1, IGF1R, CDX2, PMEL, MARK2, ATOH1, MIR10B, ACKR2, ITGB2, IL33, CD81, FGFR2, TNFSF10, ANXA7, SMARCA1, CYP4F2, IYD, CHP1,
CTAG1B, RAG1, SRI, AP2M1, CLCN7, CSTF2T, VHL, KRT6A, ANXA2, IRF4, ADRA2A, OXTR, STS, TUBA1C, NOS3, XIAP, S100A3, MYH10, CAPN1, DCTN1, TPO, LDB3, RAF1, SULT1A3, ABO,
PRKN, RBBP8, HNF1B, IL3, FXYD5, DDX6, CTNNA1, PTPN11, SLC22A2, SLCO1B1, ATOX1, IGH, ADIPOR1, GOLGA3, SMARCB1, NUBPL, ADAR, KCNQ2, CXCL16, ARID5B, TNFRSF12A, NRCAM, LTB, NOTCH4, HLA-B,
ATP2B1, NCR1, SLC29A3, HEXIM1, RELA, INSL3, ASF1A, ERAS, PTH1R, SYCP3, S100B, WT1, HIBCH, EGR2, IL15, GAD2, GATA6, FGA, MIR3134, CA4, KCNJ6, FPGS, S100A1, MIR15A, ALDOB,
MIR196A1, GCH1, GRIN2C, IGFBP1, SLC13A5, SDHD, SERPINA3, CPB2, MAP3K5, TBX21, MKI67, ALAS1, GALNS, CREBBP, DKK1, METTL23, NSD2, MTNR1A, PCK1, STAT6, C8A, ACKR1, SLC10A1, P2RX2, KRT2,
TPSAB1, USP1, LAMA2, TOPBP1, DNASE1, CSDE1, FOS, YWHAE, PPP2R1A, LMAN1, BRD4, IFNA2, AKR1C1, PHF1, PADI4, PITX2, UNC13D, FSCN1, CHRNA4, ATRX, STK36, CHGB, PYCR1, PLA2G6, RAD51AP1,
HNRNPA1, AZGP1, ITPR1, CCR5, SMC1A, PPARG, BCAP31, HRH2, NDRG2, AGA, GALC, TNFRSF1B, BDNF, IGF2R, GFAP, ADRA1A, TNFSF15, CYP21A2, DVL2, PKP2, GAA, TSC1, CS, NGFR, ARHGDIB,
CASR, RLN2, LMX1B, HNRNPA2B1, GP6, RHAG, KCTD13, FBXO44, PRF1, THPO, SPG7, THBD, BACE1, COMP, PCMTD1, PLAGL1, ERBB3, AVP, PLA2G4C, TCIRG1, CCN6, GRHL3, ACBD3, TRAF6, DRD2,
CYP2C19, PNOC, FAM86B2, PPP2CB, SFTPD, APOBEC3G, U2AF1L4, KLK3, TNFSF13B, ARHGAP26, TP53, G6PC1, SPHK2, GNA13, CDKN2B, PDE4D, MIR103A1, JAG1, NR2C2AP, PIGA, MECP2, HINFP, KDR, LHB, LRRK2,
COL4A6, BMP2, DLG3, PIAS3, DICER1, ACTG1, CDK9, KARS1, TACSTD2, TYR, SULT1E1, EIF2B1, MYOC, HIF1A, RORA, TGM6, NHS, OTX2, EIF2B5, SEMG1, CBS, FANCD2, PDCD4, ATXN3, FCER1A,
GNE, OPRL1, ATP8B1, AURKC, MIR122, SERPINF1, CACNA1C, RPL7A, CACNA1G, BEST1, HPX, KRT17, PAX8, AQP1, IRF6, SLC26A4, CDCP1, DDR2, TREX1, SOD2, WAS, ALK, AIRE, MYDGF, ABCC8,
IL10RA, HTT, SMAP1, IL1RN, SREBF1, JPH3, NAT1, AKT1, GUCY2D, ATF2, SIM2, TP73, KIR3DL2, ADRA2C, LIPC, NR2F2, GPRIN3, TRPC1, PGLYRP1, TNFRSF10B, MTM1, PIK3C2B, GAGE1, KMT2C, SPDEF,
ADORA2A, MAP3K14, LCTL, NEDD4, CTNND1, FCGR2C, CUL4B, RAD23A, TMPRSS2, PDPN, WDR36, PPP1R3D, TG, HBD, STXBP2, FMR1, PRDX5, CASP3, NR0B1, PSPC1, DPF2, MIR190A, TDP1, IL23R, POU4F1,
CFI, MYCN, GNA12, CYP2D6, LRRC32, RS1, PSMD4, STAG2, KRT4, TBXA2R, AVPR1A, CYP11B1, EFHC1, RNF8, NSD1, KL, PTGES, F13A1, KISS1R, CYP2A6, PPARGC1A, LEPR, GRIN1, MICA, TXNRD1,
PKN1, RHD, PROS1, SLC22A6, HMGCR, PPARA, NOS2, WDR62, MUC16, SKP1, MIR375, NEK6, OGT, RIPK1, GBA1, GHRL, CACNA1S, NR3C1, IGFALS, CFL2, SORD, NR5A1, XRCC1, MEN1, ANO5,
PTK2, LRRTM3, DES, SCGB1A1, PAEP, ZIC3, ERVFRD-1, PIP4K2A, OGG1, PDCD6IP, THRB, SFRP4, GART, ASB9, FA2H, WDR1, KCNJ11, ADAM28, CD6, CHP2, NDUFS1, F2, NFKB1, RAC1, GRIN2A,
ADCY2, TCL1A, SCN1A, CRYBB1, NPC2, ROBO4, ROBO1, TNFRSF13C, TCF3, KRT5, IDDM17, SLC30A8, NFATC2, MAP4, USP17L2, FRZB, TAFAZZIN, ID1, IL5, PAGR1, FCGR2B, WFS1, S100A9, SLC11A1, BCL2,
MT-CO1, DDX46, ATXN8, CRYBB2, CHUK, ZNF804A, SLC19A3, PPP1CC, REN, GRIK3, BIRC5, P2RY1, GATA3, IGFBP2, PTPN23, XDH, NANOS3, SLC7A5, INSR, NEWENTRY, INTS6, NDC80, UGT1A9, IKBKE, PLCD1,
GALT, DECR1, RHOA, PGR, ATP1A3, CASP12, BDKRB2, CASP8, GRM1, ATXN2, CYP2C9, GDF5, IFNG, LGI1, ALOX5, ABCB11, INS, MCCC1, MAPK1, GRN, PPME1, SLC9A1, CXCL12, CLN5, PIK3CG,
RETN, TLR5, COMMD1, KCNQ1OT1, KIF5A, PCBP3, KRT1, MIR196A2, MOCS2, EDAR, SGK1, IDI1, MID1, CYP2C8, GAS1, CYP2B6, THAP1, RCHY1, TFRC, MBL2, TP63, ATRIP, DMD, DIDO1, DCBLD2,
ADCY5, CCKAR, SSTR2, CREM, SLC6A2, CNTNAP2, BMP7, MAGEA3, YRDC, ARPC4, CXCL11, IKZF3, SHH, ROBO3, PTCH1, GSTO1, BST2, LMX1A, PTGS2, TNFAIP3, MFN2, RUNX3, FOXM1, CLDN16, CSF1R,
POTEB, FOXO3, NPHS2, WNT5A, SHOX, GLI1, MYH3, ANKS6, SLC6A11, STAB2, CIITA, VDR, RND3, SLC2A9, ACTN4, HLA-E, SQSTM1, MYO1A, CRP, PRKCI, XRCC3, NAGK, DDX54, ABCB1, TOB1,
ONECUT1, IRF5, POLG, IL4R, STAT5B, MECOM, NGF, NEK1, SNCG, STH, CHD5, PRL, FLT1, TPMT, FUS, CHRNB3, ICAM1, CYP1A1, CTSK, MIR185, JAK3, GNAS, CALCA, CYB5R3, ATCAY,
EPB41, BCHE, PTGER3, MIR29A, CBX8, RAN, OTC, CYBB, MIR21, KRT14, SGCG, PRKAR1A, FHL1, AKR1B10, RAD18, NTF3, SMAD7, NR2E3, ELF2, IRAK1, NR1H2, RPS4Y2, CXCR5, PLA2G5, NANS,
LCT, MPZ, CRY1, CHAT, EFNA1, FYCO1, FZD7, TMIE, IL1B, PRKCA, GC, CDK5R1, SUPT16H, AGER, RNASE3, LAMC1, WASF3, NTS, CLTC, STK11, TRIM32, PRIMA1, ABCC4, CFB, UPB1,
KLF4, MAP3K8, NEB, FBN1, MEF2A, FGG, TUSC3, GORASP1, KIR2DL4, ARSA, FXN, NTRK2, CHST6, TMBIM6, HSPA4, GABRB2, TYMS, ANG, MYH9, PHB1, ACTC1, RIOX2, SLC13A2, EZR, CFAP53,
FHOD1, HSP90AA1, SERPINB9, DRD5, APOM, TNF, PCNA, MIR27B, FGF9, SOX17, ATP2A2, SHFM2, MIR148A, SLC10A2, GJA1, PPP2R5C, RBM20, PRODH, TTBK1, RELB, MAP2K4, OXSR1, PEBP1, CDC25B, HDAC4,
PALB2, NCF1, GSTM1, CD36, CENPA, NR2E1, ITIH4, GATA1, SLC7A9, MLANA, NCAM1, NPM1, ST3GAL4, TPH2, EPB42, LY96, FERMT2, SLC29A1, MIR500A, ABCC2, CFTR, PEX3, APC, TRMU, MET,
ERCC2, PRRT2, HPRT1, KLF1, FADD, TECTA, ABCD1, DNMT3A, MMAB, SOD1, CYP3A5, PER3, ARMS2, TYRP1, PLK1, BCL6

Gene set: one
